Organism: Pseudomonas aeruginosa PAO1
Source: Gene Ontology annotations
Aspect: biological process
Evidence codes: IBA biological aspect of ancestor

Genes annotated directly: involved in, IBA (6):
- PA0575 (hypothetical protein)
- PA0338 (hypothetical protein)
- PA0285 (hypothetical protein)
- morA (motility regulator)
- PA0847 (hypothetical protein)
- tpbB (diguanylate cyclase)

GO term: c-di-GMP signaling
Any process that mediates the transfer of information from one cell to another using c-di-GMP as the signal.
Identifier: GO:0061939
Synonyms: 3',5'-cyclic di-GMP signaling; cyclic di-(3':5')-guanosine monophosphate signaling; cyclic di-GMP signaling; cyclic diguanylate signaling
Parent terms: is a cell-cell signaling
